nucleolar chromatin
Schizosaccharomyces pombe, Gene Ontology annotations

The portion of nuclear chromatin associated with the nucleolus; includes the DNA encoding the ribosomal RNA.

Identifier: GO:0030874
Parent terms: is a chromatin; part of nuclear chromosome; part of nucleolus
Child terms with annotated genes: rDNA protrusion (3)
Aspect: cellular component
Evidence codes: EXP inferred from experiment; IDA direct assay; IEA electronic annotation

Genes annotated directly (9):
- ani1 (FKBP-type peptidyl-prolyl cis-trans isomerase): is active in, IDA (coincident with SO:0002242) PMID:36423630 | located in, IEA
- ani2 (FKBP-type peptidyl-prolyl cis-trans isomerase): is active in, EXP (coincident with SO:0002242) PMID:36423630 | located in, IEA
- dbl8 (ATP-dependent RNA helicase Dbl8): is active in, IDA PMID:31294478
- fal1 (ATP-dependent RNA helicase): is active in, IDA PMID:27365210
- gad8 (serine/threonine protein kinase (AGC family) Gad8): is active in, IDA (existence overlaps single-celled organism vegetative growth phase) PMID:41258116
- leo1 (RNA polymerase II-associated Paf1 complex protein Leo1): is active in, IDA (existence overlaps single-celled organism vegetative growth phase) PMID:41258116
- mip1 (WD repeat-containing protein): is active in, IDA (coincident with SO:0002236) PMID:37913773; IDA (coincident with SO:0002239) PMID:37913773
- tor1 (TORC2 serine/threonine protein kinase Tor1): is active in, IDA (existence overlaps single-celled organism vegetative growth phase) PMID:41258116
- tor2 (TORC1 serine/threonine protein kinase Tor2): is active in, IDA (coincident with SO:0002236) PMID:37913773; IDA (coincident with SO:0002239) PMID:37913773

Further genes annotated to more specific terms (3):
- slx4 (structure-specific endonuclease subunit Slx4)
- slx1 (structure-specific endonuclease catalytic subunit Slx1)
- mcm4 (MCM DNA helicase complex subunit Mcm4)
